Organism: Homo sapiens
Source: Human Phenotype Ontology gene annotations

Genes with this phenotype in their diseases (4):
- FREM2 (FRAS1 related extracellular matrix 2): Fraser syndrome 2 (OMIM:617666, 1/4)
- RAD51C (RAD51 paralog C): Fanconi anemia complementation group O (OMIM:613390, 1/2)
- TCTN3 (tectonic family member 3): Orofaciodigital syndrome type 4 (ORPHA:2753, occasional)
- TTC7A (tetratricopeptide repeat domain 7A): gastrointestinal defects and immunodeficiency syndrome 1 (OMIM:243150, 9/13)

Phenotype: Rectal atresia
A developmental defect resulting in complete obliteration of the lumen of the rectum. That is, there is an abnormal closure, or atresia of the tubular structure of the rectum.
Identifier: HP:0025023
Synonyms: Atresia of the rectum
Parent terms: is a Abnormal rectum morphology; is a Intestinal atresia
